negative regulation of intestinal cholesterol absorption
Gallus gallus, Gene Ontology annotations

Any process that stops, prevents, or reduces the frequency, rate or extent of uptake of cholesterol into the blood by absorption from the intestine.

Identifier: GO:0045796
Synonyms: down regulation of cholesterol absorption; down-regulation of cholesterol absorption; downregulation of cholesterol absorption
Parent terms: is a regulation of intestinal cholesterol absorption; is a negative regulation of intestinal lipid absorption
Regulates: negatively regulates intestinal cholesterol absorption
Aspect: biological process
Evidence codes: IEA electronic annotation

Genes annotated directly (2):
- ABCG5 (ATP binding cassette subfamily G member 5): involved in, IEA
- ABCG8 (ATP binding cassette subfamily G member 8): involved in, IEA
